Organism: Drosophila melanogaster
Source: FlyBase gene groups

Members (2):
- Nubp2 (NUBP iron-sulfur cluster assembly factor 2)
- Nubp1 (NUBP iron-sulfur cluster assembly factor 1)

Gene group: Cytosolic 4fe-4s assembly scaffold complex (CIA-SCAF)
Identifier: FBgg0002074
